Elevated urine D-lactate level
Homo sapiens, Human Phenotype Ontology gene annotations

The amount of D-lactate in the urine, normalized for urine concentration, is above the upper limit of normal. L-lactate is a familiar molecule to the human body and is also produced in large amounts in human tissues, depending on metabolic conditions. In contrast, D-lactate is produced only in minute quantities in human tissues, and is therefore not detectable in the bloodstream under normal physiological conditions.

Identifier: HP:6000467
Parent terms: is a Aciduria

Genes with this phenotype in their diseases (1):
- LDHD (lactate dehydrogenase D): Lactic Aciduria due to D-Lactic Acid (OMIM:245450, 2/2)
